Organism: Mus musculus
Source: singleCellBase
Tissue: NA

Markers, PMID 32641586 (1):
- Hbb-bt (hemoglobin, beta adult t chain)

Cell type: Progenitor cells, NA
Subtypes: Erythroid progenitors
Papers: Selective LXR agonist DMHCA corrects retinal and bone marrow dysfunction in type 2 diabetes
